Disease: Human papilloma virus infection
Species: Homo sapiens
Database: DisGeNET, all sources
UMLS: C0343641
Class: Disease or Syndrome

Score 0.3 or more (3):
CASP8 VAMP7 CCNA1

Score 0.1 to 0.3 (8):
CDKN2A, EGFR, HLA-DRB1, HLA-G, IL10, TP53, PDXP, H3P10

Score below 0.1, mostly text-mined (417):
TLR9, GSTM1, TNF, RASSF1, CCND1, BCL2, FHIT, IL6, MBL2, MDM2, RBM45, SERPIND1, IL17A, KRAS, PIK3CA, PSMA1, SLPI, SULT2A1, ZAP70, TMC8, CYCSP38, BRAF, ESR1, GSTT1, HLA-DQB1,
REG3A, TERT, APOBEC3B, PDAP1, FOXP3, MIR21, ACP3, STS, HLA-C, MKI67, PIK3CB, PIK3CD, PIK3CG, PMEL, STIL, TERC, TGFB1, ASAP2, MRPS30, PAPOLA, TUSC2, SEC14L2, PYCARD, CD274, ASAP1,
MTPAP, AKT1, ANXA2, CDKN1A, CTNNB1, ERBB2, FLNB, IFNA1, IFNA13, IL1B, CXCL8, MGMT, MLH1, MTHFR, PAX1, PGR, PTEN, PTGS2, SH3GL2, STAT3, TP73, USO1, NXF1, TMC6, HPGDS,
MIB1, ARHGAP24, MIR34A, APC, RHOH, CALR, CD68, CDH1, CCR5, CYP1A1, DAPK1, DEFB1, DEFB4A, FGFR2, FGFR4, FOSL2, GEM, GNAO1, HGF, HLA-DQA1, HLA-DQB2, HLA-E, HRAS, HSPB1, HSPB2,
IL2, IL18, JUN, KIR3DL1, KRT19, MRC1, MT-CO2, NFKB1, NT5E, PCNA, PML, PSMB8, RELA, CCL2, SYT1, TLR3, TLR4, HSP90B1, VEGFA, XRCC1, CXCR4, HSPB3, CD163, SMUG1, TLR7,
MEG3, SLC12A9, GORASP1, WNK1, MALAT1, CCR2, DEFB4B, MTCO2P12, ACTG1, ADH1C, PARP1, AGA, AGER, AGRP, JAG1, ANXA3, ANXA5, FAS, ATM, ATR, BAG1, BAX, BMI1, BUB1B, PTTG1IP,
CA2, CA9, SLC25A20, CAV1, ENTPD1, CD40, CD63, CDK1, CDC25A, CDK4, CDK6, CDK9, CDKN1B, CDKN2B, CDKN3, CFTR, CHEK1, CLCN3, CRP, CSF2, CTSB, CYP1B1, CYP2E1, DCT, AKR1C1,
NQO1, DNMT1, DNMT3B, DPH1, DUT, E2F1, ENO1, EP300, ERBB3, ERBB4, PTK2B, FGF3, FGFR1, FOXC2, FLG, FOS, FOSB, MTOR, FUS, GGT1, GHRHR, CBLIF, GNAS, SFN, GSTM2,
GSTP1, HLA-A, HMGB1, HOXB2, HSPD1, TNC, ID1, IFI16, IFI27, IFNA2, IFNB1, IFNG, IGFBP3, IL1A, IL4, CXCL10, ITGA6, JUNB, JUND, CD82, KIT, KLRC2, KLRD1, STMN1, LCN2,
LIG4, SMAD3, MCL1, MFGE8, MGP, MIF, CXCL9, MMP2, MMP8, MMP9, MMP11, MMP12, MPG, MRE11, MSH2, MT2A, MUTYH, MYC, NELL1, NFKBIA, OGG1, SERPINB2, PECAM1, PEG3, POLD1,
PRNP, PSMB9, PSMD9, PTCH1, PTHLH, PTPN6, PTPN11, MOK, RARA, RB1, RNASEL, RP9, RPE65, RRBP1, S100A1, S100A10, S100B, SERPINB3, SERPINB4, CCL5, CCL11, CCL20, CCL22, SDC1, SDCBP,
CXCL12, SELE, SRSF2, SOS2, SOX2, SPARC, SPP1, ST2, STK11, SYK, TAP1, TAP2, TDO2, TFRC, THBS1, TIAM1, TIMP3, TLR2, TNFRSF1B, TPT1, TSG101, TYMS, UVRAG, VIM, WNT11,
DEK, TFPI2, NR0B2, CUL2, TP63, SOCS1, BECN1, CFLAR, FCGBP, ARHGEF7, LIMD1, RHBDL1, ARTN, MTA1, PDLIM7, CD83, PLAA, NCR1, AIM2, ISG15, ZNF516, PPIP5K1, PDCD6IP, KIF20A, B3GNT3,
YAP1, HOXB13, CIB1, ZNRD2, SPINT2, DCTN6, RNPS1, BTG3, RAB40B, CKAP4, CHEK2, POLI, SMG1, MYCBP2, LPIN1, RRS1, BRD4, MTREX, AMACR, PISD, IL17RA, BRMS1, PPP1R14B, MLH3, SALL3,
DHDH, IL19, ASCC1, TMED7, METTL9, PLCE1, TLR8, WT1-AS, REV1, RBMX2, DGCR8, PGPEP1, ATAD3A, DNAJA4, ZNF395, RETN, CEMIP, INTS2, ARRDC3, CIP2A, RBM25, APOBEC3G, RINT1, CLSPN, VTCN1,
DOCK8, TCHP, IL33, SLC52A3, ANTXR2, HSPB6, EVC2, DEFB104A, OR2AG1, MARVELD2, APOBEC3A, IFNL3, LYPD5, STING1, TICAM2, MIRLET7C, MIR122, MIR126, MIR145, MIR146A, MIR203A, MIR27A, MIR30C2, MIR93, LINC01191,
DEFB104B, MIR363, GGTLC5P, GGTLC3, GGT2P, GGTLC4P, MIR944, TMED7-TICAM2, MAGI2-AS3, MICA, COMMD3-BMI1, IFNL4, THRIL, LOC102723971, LOC110806263, H3P23, H3P40
